astral microtubule organization
Bos taurus, Gene Ontology annotations

A process that is carried out at the cellular level which results in the assembly, arrangement of constituent parts, or disassembly of astral microtubules, any of the spindle microtubules that radiate in all directions from the spindle poles.

Identifier: GO:0030953
Synonyms: astral microtubule organisation
Parent terms: is a spindle organization; is a cytoplasmic microtubule organization
Aspect: biological process
Evidence codes: IEA electronic annotation; ISS sequence or structural similarity

Genes annotated directly (5):
- KPNB1 (karyopherin subunit beta 1): involved in, IEA
- LIMK2 (LIM domain kinase 2): involved in, IEA; ISS
- MISP (mitotic spindle positioning): involved in, IEA
- PLK1 (polo like kinase 1): involved in, IEA
- TPPP (tubulin polymerization promoting protein): involved in, ISS
